# congenital myopathy 4B

Organism: Caenorhabditis elegans
Source: Alliance of Genome Resources disease annotations
Evidence codes: IEA electronic annotation

A congenital myopathy that is characterized by the onset of muscle weakness in infancy or early childhood and that has material basis in homozygous or compound heterozygous mutation in the alpha-tropomyosin-3 gene (TPM3) on chromosome 1q21.

Associated genes (1):
- lev-11 (Levamisole resistant protein 11;Tropomyosin;Tropomyosin isoforms a/b/d/f;Tropomyosin isoforms c/e): implicated via orthology, IEA based on TPM3 (Hsa)

Identifier: DOID:0110926
Synonyms: autosomal recessive congenital myopathy 4B; cap myopathy, TPM3-related; CMYO4B; CMYP4B; NEM1; nemaline myopathy 1
Parent terms: is a autosomal recessive disease; is a congenital myopathy; is a nemaline myopathy
